Organism: Homo sapiens
Source: Harmonizome dataset HMDB Metabolites of Enzymes
Set type: metabolite
Association: protein-metabolite associations by manual literature curation
Measurement: association by literature curation

Genes (34):
APOA1, APOA4, APOA5, APOB, APOC3, APOE, CD36, CEL, CES1, CETP, CPT1A, CPT1B, CPT2, DGAT1, DGAT2, LIPA, LIPC, LIPE, LIPF, LIPG, LPL, MGLL, MOGAT1, MOGAT2, MOGAT3,
MTTP, P4HB, PLB1, PNLIP, PNLIPRP1, PNLIPRP2, PNPLA3, PNPLA4, SLC27A1

Gene set: TG(18:3(6Z,9Z,12Z)/18:1(11Z)/20:2n6)
Link: http://www.hmdb.ca/metabolites/HMDB52972
